Relations of Homo sapiens ZZZ3 in MSigDB transcription factor motif sets, through Pathway Commons

ZZZ3 has its expression controlled by FOXO4; GTF3A; HIF1A; MAZ; MYC; MYCN; PAX3; SRY; YY1.